# negative regulation of acetylcholine secretion, neurotransmission

Organism: Rattus norvegicus
Source: Gene Ontology annotations
Aspect: biological process
Evidence codes: IMP mutant phenotype

Any process that stops, prevents, or reduces the frequency, rate or extent of the regulated release of acetylcholine.

Genes annotated directly (1):
- Htr6 (5-hydroxytryptamine receptor 6): involved in, IMP PMID:16987217

Identifier: GO:0014058
Synonyms: down regulation of acetylcholine secretion; down-regulation of acetylcholine secretion; downregulation of acetylcholine secretion
Parent terms: is a regulation of acetylcholine secretion, neurotransmission; is a negative regulation of synaptic transmission, cholinergic; is a negative regulation of neurotransmitter secretion; is a negative regulation of amine transport
Regulates: negatively regulates acetylcholine secretion, neurotransmission
